Gene list: 20087356-TableS5
Species: Homo sapiens
Database: Enrichr library GeneSigDB
Study: PMID:20087356
Set type: gene signatures transcribed from tables of published papers
Resource: https://pubmed.ncbi.nlm.nih.gov/22110038/

Genes (50):
- AC012085.1
- ACOT7 (acyl-CoA thioesterase 7)
- ADM (adrenomedullin)
- AK3L1
- ALDOA (aldolase, fructose-bisphosphate A)
- ANKRD37 (ankyrin repeat domain 37)
- ANLN (anillin, actin binding protein)
- BNIP3 (BCL2 interacting protein 3)
- CA9 (carbonic anhydrase 9)
- CDKN3 (cyclin dependent kinase inhibitor 3)
- CORO1C (coronin 1C)
- CTSV (cathepsin V)
- DDIT4 (DNA damage inducible transcript 4)
- ENO1 (enolase 1)
- ESRP1 (epithelial splicing regulatory protein 1)
- GAPDH (glyceraldehyde-3-phosphate dehydrogenase)
- GPI (glucose-6-phosphate isomerase)
- HILPDA (hypoxia inducible lipid droplet associated)
- HK2 (hexokinase 2)
- KIF20A (kinesin family member 20A)
- KIF4A (kinesin family member 4A)
- LDHA (lactate dehydrogenase A)
- LRRC42 (leucine rich repeat containing 42)
- MAD2L2 (mitotic arrest deficient 2 like 2)
- MAP7D1 (MAP7 domain containing 1)
- MCTS1 (MCTS1 re-initiation and release factor)
- MIF (macrophage migration inhibitory factor)
- MRGBP (MRG domain binding protein)
- MRPL13 (mitochondrial ribosomal protein L13)
- MRPL15 (mitochondrial ribosomal protein L15)
- MRPS17 (mitochondrial ribosomal protein S17)
- NDRG1 (N-myc downstream regulated 1)
- P4HA1 (prolyl 4-hydroxylase subunit alpha 1)
- PFKP (phosphofructokinase, platelet)
- PGK1 (phosphoglycerate kinase 1)
- PNP (purine nucleoside phosphorylase)
- PSMA7 (proteasome 20S subunit alpha 7)
- PSRC1 (proline and serine rich coiled-coil 1)
- RP4-680D5.3
- SEC61G (SEC61 translocon subunit gamma)
- SHCBP1 (SHC binding and spindle associated 1)
- SLC16A1 (solute carrier family 16 member 1)
- SLC25A32 (solute carrier family 25 member 32)
- SLC2A1 (solute carrier family 2 member 1)
- TPI1P1 (triosephosphate isomerase 1 pseudogene 1)
- TUBA1C (tubulin alpha 1c)
- TUBB6 (tubulin beta 6 class V)
- UTP11 (UTP11 small subunit processome component)
- VEGFA (vascular endothelial growth factor A)
- YKT6 (YKT6 vesicular SNARE protein)
